Disease: lysosomal acid lipase deficiency
Species: Saccharomyces cerevisiae S288C
Database: Alliance of Genome Resources disease annotations
Description: A lipid storage disease characterized by dyslipidemia and accumulation of cholesteryl esters and triglycerides within various organs that has material basis in homozygous or compound heterozygous mutation in the LIPA gene on chromosome 10q23.31.
Identifier: DOID:0080217
Synonyms: acid cholesteryl ester hydrolase deficiency, type 2; acid lipase disease; CESD; cholesterol ester hydrolase deficiency; LAL-D; LAL deficiency
Parent terms: is a autosomal recessive disease; is a lipid storage disease
Child terms with annotated genes: Wolman disease (1); cholesterol ester storage disease (1)
Evidence codes: IEA electronic annotation

Associated genes (1):
- TGL1 (sterol esterase): implicated via orthology, IEA based on Lipa (Mmu)
